Compounds and their targets, Probes & Drugs
Organism: Homo sapiens

PD133342: KMT2A (biochemical pActivity 6.15); MEN1 (biochemical pActivity 6.15); PTGDR2
C8-Ceramide: KMT2A (biochemical pActivity 6.2); MEN1 (biochemical pActivity 6.2); FFP (biochemical pActivity 4.05)
WAY-645700: KMT2A (biochemical pActivity 6.2); MEN1 (biochemical pActivity 6.2); SMN1 (biochemical pActivity 8.05)
MI-2: KMT2A (biochemical pActivity 6.35); MEN1 (biochemical pActivity 6.35)
DDO-2093: KMT2A (biochemical pActivity 6.76); WDR5 (biochemical pActivity 8.01)
GLYCERYL MONOSTEARATE: KMT2A (biochemical pActivity 7.0); MEN1 (biochemical pActivity 7.0)
MI-2-2: KMT2A (biochemical pActivity 7.34); MEN1 (biochemical pActivity 7.34)
MI-136: KMT2A (biochemical pActivity 7.51); MEN1 (biochemical pActivity 7.51)
cephalexin: KMT2A (biochemical pActivity 7.6); BLM (biochemical pActivity 6.95)
WDR5-IN-4: KMT2A (biochemical pActivity 7.7); WDR5 (biochemical pActivity 9.97; cellular pActivity 10.36)
MI-463: KMT2A (biochemical pActivity 7.82); MEN1 (biochemical pActivity 7.82)
BAY-155: KMT2A (biochemical pActivity 8.1); MEN1 (biochemical pActivity 8.1)
Menin-MLL inhibitor-22: KMT2A (biochemical pActivity 8.15); MEN1 (biochemical pActivity 8.15)
WDR5-IN-1: KMT2A (biochemical pActivity 8.17); WDR5 (biochemical pActivity 8.17)
MI-3454: KMT2A (biochemical pActivity 9.3); MEN1 (biochemical pActivity 9.3)
revumenib: KMT2A (inhibitor; biochemical pActivity 7.81; drug target); MEN1 (inhibitor; biochemical pActivity 7.81; drug target); KCNH2 (cellular pActivity 5.3)
UNC0379: KMT5A (biochemical pActivity 4.74)
nahuoic acid A: KMT5A (inhibitor; biochemical pActivity 5.7)
PD193855: KMT5A (inhibitor; covalent)
MS453: KMT5A (inhibitor; covalent; biochemical pActivity 5.62)
PD193188: KPC-2 (inhibitor; covalent)
PD193570: KPC-2 (inhibitor; covalent)
PD194394: KPC-2 (inhibitor; covalent)
PD195058: KPC-2 (inhibitor; covalent); BLA (inhibitor; covalent)
Zidebactam: KPC-2 (inhibitor; covalent); FTSI (inhibitor; covalent)
PD194382: KPC-2 (inhibitor; covalent); FTSI (inhibitor; covalent)
PD194397: KPC-2 (inhibitor; covalent); PBPA (inhibitor; covalent)
AZD4625: KRAS (allosteric modulator; covalent; biochemical pActivity 8.52); RPS6KA1 (cellular pActivity 6.37)
DCAI: KRAS (biochemical pActivity 4.8)
RMC6291: KRAS (biochemical pActivity 5.76); NRAS (biochemical pActivity 5.76)
RM-018: KRAS (biochemical pActivity 6.26)
BI-2852: KRAS (biochemical pActivity 6.35); SOS1 (biochemical pActivity 6.35)
BI-2865: KRAS (biochemical pActivity 6.85)
GDC-6036-NH: KRAS (biochemical pActivity 7.11)
RAS inhibitor Abd-7: KRAS (biochemical pActivity 7.29); HRAS (biochemical pActivity 7.29)
PD227235: KRAS (biochemical pActivity 7.31); ALDH1A1 (biochemical pActivity 5.05); IMPA1 (biochemical pActivity 6.7)
sotorasib: KRAS (biochemical pActivity 7.8); SOS1 (biochemical pActivity 7.8)
AZD4747: KRAS (biochemical pActivity 7.82)
RP03707: KRAS (biochemical pActivity 8.2)
I-49: KRAS (biochemical pActivity 8.22); SOS1 (biochemical pActivity 8.22)
